eukaryotic translation initiation factor 3 complex, eIF3m
Rattus norvegicus, Gene Ontology annotations

An eukaryotic translation initiation factor 3 complex that contains the PCI-domain protein eIF3m.

Identifier: GO:0071541
Synonyms: eIF3m-containing eukaryotic translation initiation factor 3 complex
Parent terms: is a eukaryotic translation initiation factor 3 complex
Aspect: cellular component
Evidence codes: IBA biological aspect of ancestor; IEA electronic annotation; ISO sequence orthology

Genes annotated directly (8):
- Eif3a (eukaryotic translation initiation factor 3, subunit A): part of, IBA; IEA; ISO
- Eif3b (eukaryotic translation initiation factor 3, subunit B): part of, ISO
- Eif3c (eukaryotic translation initiation factor 3, subunit C): part of, IEA; ISO
- Eif3d (eukaryotic translation initiation factor 3, subunit D): part of, IEA; ISO
- Eif3f (eukaryotic translation initiation factor 3, subunit F): part of, IBA; IEA; ISO
- Eif3h (eukaryotic translation initiation factor 3, subunit H): part of, ISO
- Eif3i (eukaryotic translation initiation factor 3, subunit I): part of, IBA; ISO
- Eif3m (eukaryotic translation initiation factor 3, subunit M): part of, IEA; ISO
